Phenotype: increased mammary adenoacanthoma incidence
Species: Mus musculus
Database: Mouse Genome Informatics, Mammalian Phenotype annotations of single-gene genotypes
Description: higher than normal incidence of malignant tumors in which some cells have undergone squamous metaplasia in the mammary gland
Identifier: MP:0006422
Parent terms: is a increased mammary adenocarcinoma incidence

Genes whose perturbation gives this phenotype (2):
- Tcf7 (transcription factor 7, T cell specific): Tcf7<tm1Cle>/Tcf7<tm1Cle> PMID:10489374
- Pten (phosphatase and tensin homolog): Pten<tm2.1Gle>/Pten<+> PMID:20194734; Pten<tm1.2Mwst>/Pten<+> PMID:20194734
